Organism: Mus musculus
Source: Alliance of Genome Resources curated wild-type expression
Aspect: anatomical structure

Genes expressed here (28):
- Kctd1 (potassium channel tetramerisation domain containing 1): (TS22, RNA in situ) PMID:33460639; (TS21, RNA in situ) PMID:33460639
- Bmp6 (bone morphogenetic protein 6): (TS23, immunohistochemistry) PMID:18329379; (TS22, immunohistochemistry) PMID:18329379
- Chrd (chordin): (TS21, RNA in situ) PMID:22302143; (TS22, RNA in situ) PMID:22302143
- Bmpr1a (bone morphogenetic protein receptor, type 1A): (TS22, RNA in situ) PMID:21034733; (TS24, RNA in situ) PMID:21034733; 1 more
- Irf6 (interferon regulatory factor 6): (TS21, RNA in situ) PMID:16245336
- Lfng (LFNG O-fucosylpeptide 3-beta-N-acetylglucosaminyltransferase): (TS21, RNA in situ) PMID:10704873
- Wnt10a (WNT family member 10A): (TS21, RNA in situ) PMID:38274045
- Pcdhga12 (protocadherin gamma subfamily A, 12): (TS25, RNA in situ) PMID:11472853
- Bmp4 (bone morphogenetic protein 4): (TS22, immunohistochemistry) PMID:18329379; (TS23, immunohistochemistry) PMID:18329379
- Dlx3 (distal-less homeobox 3): (TS21, RNA in situ) PMID:11180832
- Tbx1 (T-box 1): (TS22, RNA in situ) PMID:19233155; (TS21, RNA in situ) PMID:19233155
- Tfap2b (transcription factor AP-2 beta): (TS25, RNA in situ) PMID:33460639; (TS22, RNA in situ) PMID:33460639; 1 more
- Grem1 (gremlin 1, DAN family BMP antagonist): (TS22, RNA in situ) PMID:22302143; (TS21, RNA in situ) PMID:22302143
- Amelx (amelogenin, X-linked): (TS26, immunohistochemistry) PMID:20816801; (TS26, RNA in situ) PMID:19233155
- Dlx2 (distal-less homeobox 2): (TS21, RNA in situ) PMID:11180832
- Gli2 (GLI-Kruppel family member GLI2): (TS21, RNA in situ) PMID:9655803
- Fbln1 (fibulin 1): (TS21, RNA in situ) PMID:8850569
- Nog (noggin): (TS21, knock-in reporter) PMID:22302143
- Alcam (activated leukocyte cell adhesion molecule): (TS21, RNA in situ) PMID:12799069
- Reln (reelin): (TS25, RNA in situ) PMID:11472853
- Bmpr1b (bone morphogenetic protein receptor, type 1B): (TS21, RNA in situ) PMID:21034733; (TS24, RNA in situ) PMID:21034733; 1 more
- Yeats4 (YEATS domain containing 4): (TS22, RNA in situ) PMID:33460639; (TS21, RNA in situ) PMID:33460639; 1 more
- Irx1 (Iroquois homeobox 1): (TS21, RNA in situ) PMID:11714685
- Bmp2 (bone morphogenetic protein 2): (TS22, immunohistochemistry) PMID:18329379; (TS23, immunohistochemistry) PMID:18329379
- Notch2 (notch 2): (TS21, RNA in situ) PMID:10704869
- Tfap2a (transcription factor AP-2, alpha): (TS21, RNA in situ) PMID:33460639; (TS22, RNA in situ) PMID:33460639; 1 more
- Gnrh1 (gonadotropin releasing hormone 1): (TS25, RNA in situ) PMID:17948256; (TS28, immunohistochemistry) PMID:15155575; 2 more
- Ctnnb1 (catenin beta 1): (TS23, immunohistochemistry) PMID:18329379

Further genes annotated to more specific terms (12):
- Kit (Kit proto-oncogene receptor tyrosine kinase)
- Dusp6 (dual specificity phosphatase 6)
- Msx2 (msh homeobox 2)
- Hey1 (hairy/enhancer-of-split related with YRPW motif 1)
- Sox2 (SRY (sex determining region Y)-box 2)
- Pitx2 (paired-like homeodomain transcription factor 2)
- Tnfrsf19 (tumor necrosis factor receptor superfamily, member 19)
- Hey2 (hairy/enhancer-of-split related with YRPW motif 2)
- Shh (sonic hedgehog signaling molecule)
- Xbp1 (X-box binding protein 1)
- Gtf2ird1 (general transcription factor II I repeat domain-containing 1)
- Tgfb1 (transforming growth factor, beta 1)

Structure: upper jaw incisor epithelium
Identifier: EMAPA:17940
Parent terms: is a upper jaw tooth epithelium; is a incisor epithelium; part of upper jaw incisor
Child terms with annotated genes: upper jaw incisor dental lamina (2); upper jaw incisor enamel organ (15)
